Organism: Homo sapiens
Source: Harmonizome dataset Pathway Commons Protein-Protein Interactions
Set type: interacting protein
Association: protein-protein associations from low-throughput or high-throughput protein-protein interaction data
Measurement: association by data aggregation

Genes (4):
- PTGDS (prostaglandin D2 synthase)
- PTGER1 (prostaglandin E receptor 1)
- PTGER2 (prostaglandin E receptor 2)
- PTGES2 (prostaglandin E synthase 2)

Set: PTGFR
prostaglandin F receptor (FP). The protein encoded by this gene is member of the G-protein coupled receptor family. This protein is a receptor for prostaglandin F2-alpha (PGF2-alpha), which is known to be a potent luteolytic agent, and may also be involved in modulating intraocular pressure and smooth muscle contraction in uterus. Knockout studies in mice suggest that the interaction of PGF2-alpha with this receptor may initiate parturition in ovarian luteal cells and thus induce luteolysis. Two transcript variants encoding different isoforms have been found for this gene. [provided by RefSeq, Jul 2008] (NCBI Entrez Gene Database, 5737)
Link: http://www.ncbi.nlm.nih.gov/gene/5737
